GO term: tRNA (uracil(54)-C5)-methyltransferase activity, S-adenosyl methionine-dependent
Species: Macaca mulatta
Database: Gene Ontology annotations
Description: Catalysis of the reaction: S-adenosyl-L-methionine + uridine54 in tRNA = 5-methyluridine54 in tRNA + H+ + S-adenosyl-L-homocysteine.
Identifier: GO:0030697
Synonyms: S-adenosyl methionine-dependent tRNA (m5U54) methyltransferase activity; S-adenosylmethionine-dependent tRNA (m5U54) methyltransferase activity; tRNA (uracil(54)-C(5))-methyltransferase activity, S-adenosyl methionine-dependent
Parent terms: is a S-adenosylmethionine-dependent methyltransferase activity; is a tRNA (uridine) methyltransferase activity
Aspect: molecular function
Evidence codes: IEA electronic annotation

Genes annotated directly (2):
- TRMT2A (tRNA methyltransferase 2 homolog A): enables, IEA
- TRMT2B (tRNA methyltransferase 2 homolog B): enables, IEA
